Pathway: p38 signaling mediated by MAPKAP kinases
Species: Rattus norvegicus
Database: NCI-Nature Pathway Interaction Database, Enrichment Map gene sets
Note: members projected from human orthologs

Genes (20):
Mapkapk2, Ywhah, Etv1, Lsp1, Hspb1, Th, Srf, Ywhae, Creb1, Ywhab, Tcf3, Ywhaz, Ywhag, Raf1, Tsc2, Mapk11, Mapkapk3, Sfn, Cdc25b, Mapk14
